Organism: Rattus norvegicus
Source: Gene Ontology annotations
Aspect: biological process
Evidence codes: IEA electronic annotation; IEP expression pattern; ISO sequence orthology; ISS sequence or structural similarity

Genes annotated directly (21):
- Ahr (aryl hydrocarbon receptor): acts upstream of or within, ISO
- Anxa1 (annexin A1): involved in, IEP PMID:22911278
- Esr2 (estrogen receptor 2): involved in, IEP PMID:9492016
- Fkbp4 (FKBP prolyl isomerase 4): acts upstream of or within, ISO
- Gli1 (GLI family zinc finger 1): involved in, IEP PMID:15328011
- Gli2 (GLI family zinc finger 2): involved in, IEP PMID:15328011
- Gli3 (GLI family zinc finger 3): involved in, IEP PMID:15328011
- Hoxa10 (homeobox A10): involved in, IEP PMID:17138648
- Hoxa11 (homeobox A11): involved in, IEP PMID:17138648
- Hoxa13 (homeo box A13): involved in, IEP PMID:17138648
- Hoxa9 (homeobox A9): involved in, IEP PMID:17138648
- Hoxb13 (homeo box B13): involved in, IEP PMID:17138648
- Hoxd13 (homeo box D13): involved in, IEP PMID:17138648
- Nkx3-1 (NK3 homeobox 1): involved in, ISO
- Ptch1 (patched 1): involved in, IEP PMID:15328011
- Rara (retinoic acid receptor, alpha): involved in, IEP PMID:12193579
- Shh (sonic hedgehog signaling molecule): acts upstream of or within, ISO | involved in, IEP PMID:15328011; ISS
- Smarcc1 (SWI/SNF related BAF chromatin remodeling complex subunit C1): involved in, IEP PMID:15923603
- Sox9 (SRY-box transcription factor 9): involved in, IEA; ISO
- Tp63 (tumor protein p63): acts upstream of or within, ISO
- Wnt5a (Wnt family member 5A): involved in, IEP PMID:19389372

Further genes annotated to more specific terms (34):
Ar, Bmp4, Cd44, Crip1, Ctnnb1, Cyp19a1, Cyp7b1, Esr1, Fem1b, Fgf10, Fgfr2, Foxa1, Frs2, Id4, Igf1, Igf1r, Mmp2, Nog, Notch1, Plag1, Plaur, Prlr, Psap, Psapl1, Pten,
Rarg, Rln1, Rxra, Serpinb5, Sfrp1, Stat5a, Tnc, Ube3a, Wdr77

GO term: prostate gland development
The process whose specific outcome is the progression of the prostate gland over time, from its formation to the mature structure. The prostate gland is a partly muscular, partly glandular body that is situated near the base of the mammalian male urethra and secretes an alkaline viscid fluid which is a major constituent of the ejaculatory fluid.
Identifier: GO:0030850
Synonyms: prostate development
Parent terms: is a reproductive structure development; is a gland development; part of urogenital system development
Child terms with annotated genes: prostate gland morphogenesis (31); prostate glandular acinus development (12); prostate gland growth (14); epithelial-mesenchymal signaling involved in prostate gland development (1); epithelial cell differentiation involved in prostate gland development (15); epithelial cell proliferation involved in prostate gland development (1)
